positive regulation of ceramide biosynthetic process (GO:2000304)
Homo sapiens, miEAA, GO Annotations indirect mature

microRNAs (45):
hsa-miR-1247-3p, hsa-miR-1277-5p, hsa-miR-129-5p, hsa-miR-1305, hsa-miR-149-5p, hsa-miR-15a-5p, hsa-miR-15b-5p, hsa-miR-16-5p, hsa-miR-181a-5p, hsa-miR-181b-5p, hsa-miR-181c-5p, hsa-miR-181d-5p, hsa-miR-190a-3p, hsa-miR-195-5p, hsa-miR-26a-1-3p, hsa-miR-26a-5p, hsa-miR-26b-5p, hsa-miR-302a-5p, hsa-miR-3160-3p, hsa-miR-369-3p, hsa-miR-374a-5p, hsa-miR-374b-5p, hsa-miR-3924, hsa-miR-410-3p, hsa-miR-421,
hsa-miR-4268, hsa-miR-4448, hsa-miR-4487, hsa-miR-455-3p, hsa-miR-4796-5p, hsa-miR-484, hsa-miR-486-3p, hsa-miR-495-5p, hsa-miR-5011-5p, hsa-miR-558, hsa-miR-5692b, hsa-miR-5692c, hsa-miR-5694, hsa-miR-615-3p, hsa-miR-6499-3p, hsa-miR-6516-5p, hsa-miR-654-3p, hsa-miR-6771-3p, hsa-miR-6772-3p, hsa-miR-6856-3p
